Organism: Mus musculus
Source: Mouse Genome Informatics, Mammalian Phenotype annotations of single-gene genotypes

Genes whose perturbation gives this phenotype (1):
- Klf15 (Kruppel-like transcription factor 15): Klf15<tm1Jain>/Klf15<tm1Jain> PMID:20375365

Further genes annotated to more specific terms (5):
- Mus81 (MUS81 structure-specific endonuclease subunit)
- Efemp2 (epidermal growth factor-containing fibulin-like extracellular matrix protein 2)
- Fbn1 (fibrillin 1)
- Tgfbr2 (transforming growth factor, beta receptor II)
- Tgfbr1 (transforming growth factor, beta receptor I)

Phenotype: thoracic aorta aneurysm
a protruding sac formed by the dilation of the wall of the part of the aorta that extends from the origin at the heart to the diaphragm, resulting from a weakening of the vessel wall
Identifier: MP:0010658
Parent terms: is a aortic aneurysm; is a abnormal thoracic aorta morphology
Child terms with annotated genes: ascending aorta aneurysm (5)
